Gene set: HIVEP2
Species: Homo sapiens
Database: Harmonizome dataset Pathway Commons Protein-Protein Interactions
Description: human immunodeficiency virus type I enhancer binding protein 2. This gene encodes a member of a family of closely related, large, zinc finger-containing transcription factors. The encoded protein regulates transcription by binding to regulatory regions of various cellular and viral genes that maybe involved in growth, development and metastasis. The protein contains the ZAS domain comprised of two widely separated regions of zinc finger motifs, a stretch of highly acidic amino acids and a serine/threonine-rich sequence. [provided by RefSeq, Nov 2012] (NCBI Entrez Gene Database, 3097)
Link: http://www.ncbi.nlm.nih.gov/gene/3097
Set type: interacting protein
Association: protein-protein associations from low-throughput or high-throughput protein-protein interaction data
Measurement: association by data aggregation

Genes (39):
- BTRC (beta-transducin repeat containing E3 ubiquitin protein ligase)
- PDCD4 (programmed cell death 4)
- RFX1 (regulatory factor X1)
- GPRASP2 (G protein-coupled receptor associated sorting protein 2)
- COPS4 (COP9 signalosome subunit 4)
- SUN2 (Sad1 and UNC84 domain containing 2)
- CDC25B (cell division cycle 25B)
- USP37 (ubiquitin specific peptidase 37)
- CDC34 (cell division cycle 34, ubiquitin conjugating enzyme)
- RAC3 (Rac family small GTPase 3)
- OGT (O-linked N-acetylglucosamine (GlcNAc) transferase)
- ARIH1 (ariadne RBR E3 ubiquitin protein ligase 1)
- SKP1 (S-phase kinase associated protein 1)
- UBC (ubiquitin C)
- KEAP1 (kelch like ECH associated protein 1)
- YWHAE (tyrosine 3-monooxygenase/tryptophan 5-monooxygenase activation protein epsilon)
- NUDC (nuclear distribution C, dynein complex regulator)
- SERPINB4 (serpin family B member 4)
- USP47 (ubiquitin specific peptidase 47)
- CLPX (caseinolytic mitochondrial matrix peptidase chaperone subunit X)
- TUBGCP2 (tubulin gamma complex component 2)
- FBXW11 (F-box and WD repeat domain containing 11)
- MYO10 (myosin X)
- SUMO1 (small ubiquitin like modifier 1)
- APC (APC regulator of Wnt signaling pathway)
- TFAP4 (transcription factor AP-4)
- CDC25A (cell division cycle 25A)
- PRKACA (protein kinase cAMP-activated catalytic subunit alpha)
- NPM1 (nucleophosmin 1)
- HIVEP1 (HIVEP zinc finger 1)
- CUL1 (cullin 1)
- YWHAG (tyrosine 3-monooxygenase/tryptophan 5-monooxygenase activation protein gamma)
- TUBGCP3 (tubulin gamma complex component 3)
- ZRANB1 (zinc finger RANBP2-type containing 1)
- NRDC (nardilysin convertase)
- YWHAZ (tyrosine 3-monooxygenase/tryptophan 5-monooxygenase activation protein zeta)
- BORA (BORA aurora kinase A activator)
- WNK1 (WNK lysine deficient protein kinase 1)
- KRT79 (keratin 79)
